# PH domain binding

Organism: Homo sapiens
Source: miEAA, miRPathDB GO Molecular function mature

microRNAs (2):
hsa-miR-505-3p, hsa-miR-676-5p
